protein insertion into ER membrane by stop-transfer membrane-anchor sequence
Aspergillus nidulans FGSC A4, Gene Ontology annotations

A process of protein insertion into the endoplasmic reticulum (ER) membrane in which stop-transfer membrane-anchor sequences become an ER membrane spanning helix.

Identifier: GO:0045050
Synonyms: protein insertion into endoplasmic reticulum membrane by stop-transfer membrane-anchor sequence; protein insertion into ER membrane, stop-transfer membrane-anchor sequence mediated; protein-endoplasmic reticulum insertion by stop-transfer membrane-anchor sequence; protein-ER insertion by stop-transfer membrane-anchor sequence; stop-transfer membrane-anchor sequence mediated protein insertion into ER membrane
Parent terms: is a protein insertion into ER membrane
Aspect: biological process
Evidence codes: IBA biological aspect of ancestor; IEA electronic annotation

Genes annotated directly (3):
- ANIA_01526 (ER membrane complex subunit EMC3): involved in, IEA
- ANIA_01161 (membrane magnesium transporter family protein): involved in, IBA
- ANIA_04728 (uncharacterized protein): involved in, IBA
